Organism: Homo sapiens
Source: Enrichr library DisGeNET
Set type: genes associated with a disease
Resource: https://www.disgenet.org

Genes (16):
- HESX1 (HESX homeobox 1)
- POMC (proopiomelanocortin)
- TP53 (tumor protein p53)
- CDH23 (cadherin related 23)
- MEN1 (menin 1)
- TBX19 (T-box transcription factor 19)
- BRD2 (bromodomain containing 2)
- AIP (AHR interacting HSP90 co-chaperone)
- LHX4 (LIM homeobox 4)
- GH1 (growth hormone 1)
- SERPINA6 (serpin family A member 6)
- PRL (prolactin)
- GLI3 (GLI family zinc finger 3)
- PROP1 (PROP paired-like homeobox 1)
- POU1F1 (POU class 1 homeobox 1)
- CETP (cholesteryl ester transfer protein)

Gene list: Adrenocorticotropic hormone (ACTH) deficiency (disorder)
